# MYC MCF10A HG19

Organism: Homo sapiens
Source: ChEA3, ENCODE ChIP-seq library
Content: genes bound by the factor in one ENCODE ChIP-seq experiment

Putative targets (3115):
AADAT, AAGAB, AARSD1, ABCA1, ABCA11P, ABCA17P, ABCB7, ABCC3, ABCC5, ABCD4, ABCF2, ABHD10, ABHD15, ABHD17C, ABHD2, ABHD5, ABHD8, ABI2, ABLIM1, ABLIM3, ABRAXAS2, ABTB2, ABTB3, ACAA2, ACACA,
ACAD10, ACADSB, ACBD3, ACD, ACER2, ACER3, ACP2, ACP6, ACSF3, ACSL4, ACSM3, ACTA2, ACTN4, ACTR1B, ACTR6, ACTR8, ACTRT3, ADA, ADAM12, ADAM15, ADAMTS19, ADAP1, ADAT1, ADD3, ADGRF1,
ADGRF4, ADIPOR1, ADNP2, ADO, ADPGK, ADPRS, AFF4, AFG1L, AFG2A, AFMID, AGAP2-AS1, AGPAT4, AGR2, AGTRAP, AHCYL1, AIFM1, AIMP1, AIMP2, AK5, AK9, AKAP9, AKIP1, AKIRIN2, AKR1A1, AKR1C6P,
AKT1S1, AKT3, ALDH18A1, ALDH1B1, ALDH3A2, ALDOA, ALG11, ALG12, ALG2, ALG9, ALKBH4, ALPK1, ALS2, AMDHD2, AMIGO3, AMMECR1L, AMN1, AMOTL2, ANAPC11, ANAPC16, ANGEL2, ANK3, ANKEF1, ANKFY1, ANKH,
ANKRD12, ANKRD13C, ANKRD13C-DT, ANKRD16, ANKRD22, ANKRD26, ANKRD44, ANKRD46, ANKRD54, ANKS3, ANO8, ANP32A, ANP32B, ANTKMT, ANTXR1, ANTXR2, ANXA1, ANXA4, AP1AR, AP1M1, AP1S1, AP1S2, AP1S3, AP2A2, AP2S1,
AP3M1, AP4E1, AP4M1, APBA3, APBB3, APC, APEX2, API5, APIP, APOL6, APOO, APOOL, AQR, ARAF, ARAP1, ARAP2, AREL1, ARFGAP1, ARFGEF2, ARFIP2, ARG2, ARHGAP1, ARHGAP17, ARHGAP24, ARHGAP33,
ARHGAP5-AS1, ARHGEF2, ARID5B, ARL15, ARL4D, ARL5B, ARL8A, ARL8B, ARMC10, ARMC2, ARMC7, ARMCX5-GPRASP2, ARNT, ARPC3, ARRDC2, ARRDC4, ARSD, ARSJ, ARSK, ARV1, ASB1, ASF1A, ASH2L, ASL, ASNS,
ASNSD1, ASPH, ASPSCR1, ASTE1, ASXL1, ATF1, ATF2, ATF7, ATG12, ATG13, ATG16L1, ATG2B, ATG4A, ATG4B, ATG5, ATG7, ATIC, ATL1, ATL2, ATL3, ATN1, ATOX1, ATP11C, ATP13A2, ATP23,
ATP2B4, ATP5F1C, ATP5F1D, ATP5MC1, ATP5MC3, ATP5MF, ATP5MF-PTCD1, ATP5MG, ATP5MK, ATP5PO, ATP6AP1, ATP6V0A1, ATP6V0A2, ATP6V0D1, ATP6V0E2, ATP6V1C1, ATP6V1E1, ATP6V1F, ATP6V1G1, ATP6V1G2, ATP6V1H, ATPAF1, ATR, ATRIP, ATRN,
ATRX, ATXN3, ATXN7, ATXN7L1, AURKAIP1, AXIN2, AZI2, B3GALNT2, B3GALT2, B3GAT3, B3GNT5, B4GALNT1, B4GALT1, B4GALT4, B4GALT7, B9D2, BACE1, BAIAP2L1, BAK1, BATF2, BAX, BAZ1A, BAZ2B, BBC3, BBOX1,
BBS10, BBS5, BBS7, BBX, BCAR1, BCAS2, BCAS4, BCCIP, BCKDK, BCL2L2, BCL2L2-PABPN1, BCL7A, BCL9L, BCR, BDH2, BDKRB2, BDP1, BFAR, BIN3, BIRC2, BIRC5, BLCAP, BLNK, BLOC1S4, BLTP3A,
BLTP3B, BLVRB, BLZF1, BMAL2, BMS1P4, BNIP1, BNIP3L, BOLA1, BOLA3, BOLA3-DT, BORCS5, BPGM, BPNT1, BRAP, BRD10, BRMS1, BRWD1, BSCL2, BTBD10, BTBD2, BTBD3, BTC, BTD, BTF3, BTG2,
BUB1, BUB1B, BUD23, C1D, C1QBP, C1RL, CAB39, CABYR, CAD, CADPS2, CALB2, CALCRL, CALD1, CALM1, CALR3, CAMK1, CAMP, CAMSAP1, CAMTA2, CANT1, CAP1, CAP2, CAPG, CAPN6, CAPN7,
CAPNS1, CAPS, CAPZA1, CARD17P, CARS1, CASP1, CASP10, CASP7, CASP8, CAST, CASTOR1, CASZ1, CAVIN1, CBLC, CBLL1, CBX1, CBX3, CBX6, CC2D1A, CC2D1B, CC2D2A, CCAR1, CCAR2, CCBE1, CCDC102B,
CCDC117, CCDC12, CCDC120, CCDC121, CCDC137, CCDC149, CCDC15, CCDC159, CCDC167, CCDC22, CCDC28B, CCDC39, CCDC40, CCDC43, CCDC51, CCDC57, CCDC61, CCDC71, CCL20, CCM2, CCNA2, CCNB1, CCNB2, CCNC, CCND2,
CCND3, CCNL1, CCNT2, CCP110, CCPG1, CCS, CCSER1, CCSER2, CCT3, CD276, CD2BP2, CD68, CD80, CD99L2, CD99P1, CDADC1, CDC27, CDC37, CDC42, CDC42EP2, CDC5L, CDC73, CDCA3, CDCA5, CDHR4,
CDK20, CDK2AP1, CDK5RAP1, CDKAL1, CDKL3, CDR2, CDYL2, CENPC, CENPH, CENPK, CENPQ, CENPW, CEP135, CEP152, CEP170B, CEP192, CEP20, CEP350, CEP43, CEP63, CEP68, CEP76, CEP78, CEP85, CEP85L,
CEP97, CERT1, CES4A, CFAP144P1, CFAP43, CFAP52, CFAP58, CFAP70, CFAP97, CFI, CFLAR, CFLAR-AS1, CGAS, CGGBP1, CGN, CHAF1B, CHCHD1, CHCHD6, CHCHD7, CHD2, CHD6, CHD9, CHDH, CHEK2, CHI3L1,
CHI3L2, CHIA, CHM, CHMP2B, CHMP3, CHMP5, CHPF2, CHRNA5, CHTF8, CHURC1, CHURC1-FNTB, CIAO1, CIB2, CIBAR1, CIITA, CIMAP1C, CIRSR, CISD1, CKAP2L, CKLF, CKLF-CMTM1, CLCN3, CLCN7, CLIP1, CLIP2,
CLK1, CLK2, CLK4, CLN3, CLN6, CLNS1A, CLSPN, CLU, CLUHP3, CMC1, CMPK2, CMTR1, CNIH1, CNKSR3, CNN3, CNNM3, CNOT10, CNOT2, CNOT6L, CNP, CNPY4, CNTROB, COA3, COA5, COA7,
COASY, COG1, COG6, COIL, COL5A3, COMMD3, COMMD3-BMI1, COMMD8, COMMD9, COPB1, COPE, COPS5, COPS7B, COPS9, COQ10B, COQ2, COQ5, CORO1B, COTL1, COX11, COX20, COX5B, COX6B1, COX7B, CPA6,
CPD, CPEB3, CPNE1, CPNE7, CPOX, CPS1, CPSF1, CPSF7, CPT1A, CPVL, CR2, CRADD, CRBN, CREB1, CRISP3, CRK, CRLF3, CRLS1, CRTC1, CRTC2, CRY1, CRYM, CRYZ, CSF3, CSK,
CSKMT, CSNK1G3, CSNK2A1, CSPP1, CSRNP2, CSTA, CSTF1, CTDSP2, CTNNB1, CTPS1, CTSD, CTU2, CUEDC1, CUEDC2, CUL2, CUTA, CUTC, CUX1, CWC15, CWF19L1, CXCL16, CXCL17, CXCL9, CYB561A3, CYB561D2,
CYB5B, CYB5D1, CYB5R4, CYBRD1, CYP27B1, CYP39A1, CYP3A43, CYP4X1, DAAM1, DAD1, DAP, DBT, DCAF10, DCAF5, DCAKD, DCDC2B, DCLK2, DCP1A, DCP1B, DCP2, DCTN1, DCTN6, DCUN1D1, DCUN1D5, DDHD1,
DDHD2, DDIT3, DDOST, DDRGK1, DDX1, DDX18, DDX19A, DDX20, DDX23, DDX24, DDX31, DDX39A, DDX47, DDX50, DDX54, DDX55, DDX56, DDX60, DEFB1, DEFB135, DEK, DENND5A, DEPDC1B, DEPDC7, DEPTOR,
DEXI, DGAT1, DGCR2, DGCR6, DGCR6L, DHCR24, DHDH, DHODH, DHRS1, DHRS4, DHRS4L1, DHRS7, DHX30, DHX33, DHX37, DHX38, DHX40, DIS3L, DKK1, DKKL1, DLGAP5, DLK2, DLL4, DLX1, DMAC2,
DMWD, DNAAF5, DNAH3, DNAI4, DNAJB2, DNAJB6, DNAJB9, DNAJC1, DNAJC11, DNAJC17, DNAJC18, DNAJC19, DNAJC27, DNAJC27-AS1, DNAJC6, DNAJC8, DNAL1, DNASE2, DNM1L, DNMT1, DNTTIP1, DOCK4, DOLPP1, DONSON, DPAGT1,
DPCD, DPH2, DPH3, DPM3, DPP3, DPP7, DPP8, DPY19L3, DPYD, DPYSL3, DQX1, DRAM2, DRC9, DRG1, DRG2, DSC2, DSCC1, DSN1, DSTN, DSTYK, DTD1, DTNA, DTNB, DUSP11, DUSP5,
DVL2, DYM, DYNC1H1, DYNC1LI1, DYNC2I1, DYNC2LI1, DYNLT2, DYNLT3, DZANK1, E2F1, E2F4, EAF1, EAPP, EARS2, EBP, ECD, ECE1, ECHDC2, ECHDC3, ECI1, ECM1, ECPAS, EDA2R, EDC3, EDC4,
EEF1AKMT2, EEF1G, EFHB, EFHC1, EFHD2, EGLN3, EHD1, EHD4, EHHADH, EID2, EIF1, EIF1AX, EIF1B, EIF1B-AS1, EIF2AK1, EIF2AK4, EIF2B1, EIF2B3, EIF2B4, EIF2S1, EIF3D, EIF3G, EIF3I, EIF3J, EIF3M,
EIF4B, EIF4E2, EIF4EBP3, EIF4ENIF1, EIF4G2, EIF4G3, EIF5, EIF5B, EIF6, ELK4, ELL2, ELMOD3, ELOVL4, ELOVL7, ELP4, EMC3, EMC4, EML1, EMP1, ENDOG, ENDOV, ENOSF1, ENTPD3-AS1, ENTPD5, ENTPD6,
ENTR1, ENTREP3, ENY2, EOMES, EPC1, EPG5, EPHA2, EPHA4, EPN1, EPRS1, ERBB2, ERBB3, ERCC6, ERF, ERGIC3, ERI1, ERICH1, ERLEC1, ERLIN2, ERMP1, ERN1, ERO1A, ERRFI1, ERV3-1, ERVK13-1,
ESPL1, ESR2, ESRP2, ESRRA, ESYT2, ESYT3, ETFDH, ETFRF1, ETNK1, ETS2, EVI2A, EXD3, EXOC1, EXOC2, EXOC6B, EXOG, EXOSC3, EXOSC4, EXOSC9, EXT2, EYA3, EZR, F2RL2, FAAH, FAAH2,
FABP5P3, FAHD1, FAHD2A, FAIM, FAM110A, FAM110B, FAM114A2, FAM131A, FAM13A, FAM13B, FAM149B1, FAM156A, FAM161B, FAM185A, FAM204A, FAM24B, FAM32A, FAM3A, FAM43A, FAM53B, FAM53C, FAM86C1P, FAM86HP, FAM8A1, FAN1,
FANCC, FANCE, FANCG, FAP, FARP2, FARSB, FASTKD4, FASTKD5, FAT4, FBLN1, FBXL13, FBXL16, FBXL6, FBXO21, FBXO22, FBXO31, FBXO32, FBXO34, FBXO4, FBXO7, FBXW11, FBXW5, FBXW8, FBXW9, FCF1,
FCHO1, FCHO2, FDX1, FDX2, FECH, FEM1B, FGD4, FGF13, FGFR3, FGGY, FHIP1B, FHL1, FHOD1, FIBP, FIG4, FIGNL1, FIP1L1, FITM2, FIZ1, FKBP15, FKBP3, FKBP5, FLAD1, FN3KRP, FNIP1,
FOS, FOSL1, FOSL2, FOXO1, FOXO3, FRK, FRMPD1, FRRS1, FRS2, FRYL, FSD1L, FSIP1, FSTL3, FSTL5, FTCDNL1, FTH1, FUBP3, FUCA1, FXR1, FYCO1, FZD3, G2E3, GAB1, GABPB2, GAD1,
GADD45A, GAK, GALE, GALK2, GALNT14, GALNT2, GANAB, GANC, GATA6, GATB, GATD1, GBA1, GBA2, GBP1, GBP3, GCAT, GCC2, GCH1, GCSAM, GDAP1, GDPD1, GEM, GEMIN7, GEMIN8P4, GET1,
GFM1, GFOD3P, GFUS, GGA1, GGA2, GGACT, GGCT, GGCX, GGTA1P, GHITM, GINS1, GINS2, GINS3, GJA3, GK, GK5, GLB1, GLG1, GLMN, GLRX, GLRX3, GLS, GLT8D1, GM2A, GMDS,
GMNC, GMPR2, GNA15, GNAI3, GNAL, GNAS-AS1, GNB1L, GNL3L, GNMT, GNPDA1, GNPTG, GOLGA1, GOLGA4, GOLGA7, GOLM2, GOLPH3L, GORAB, GOSR1, GOT2, GPAT4, GPATCH3, GPD1L, GPN3, GPNMB, GPR157,
GPR19, GPR20, GPR39, GPR87, GPRC5A, GPS1, GPX4, GRAMD1C, GREM2, GRHL1, GRK6, GRN, GRPEL2, GRSF1, GRWD1, GSDME, GSS, GSTZ1, GTF2B, GTF2F1, GTF2F2, GTF2H1, GTF2H2C, GTF2H2C_2, GTF2H3,
GTF2H5, GTF2IRD1, GTF3C1, GTF3C3, GTF3C4, GTF3C6, GTPBP10, GTPBP4, GTPBP8, GTSE1, GUK1, GULP1, GUSBP1, GUSBP11, GYG1, H1-0, H1-10, H1-2, H1-3, H1-4, H2AC12, H2AC6, H2AJ, H2BC11, H2BC9,
H3-3A, H3-3B, H3C11, H3C12, H3C13, H3C3, H3C8, H3P6, H4C16, H4C3, H4C4, H4C5, HABP4, HADHB, HARS1, HAUS1, HAUS2, HAUS3, HAUS4, HAUS5, HAUS8, HBS1L, HCAR3, HDAC8, HDHD5-AS1,
HEATR1, HEATR5B, HEBP2, HECA, HECTD3, HELB, HELQ, HEPHL1, HERC1, HERC3, HERPUD1, HERPUD2, HES4, HEXB, HEXIM2, HGSNAT, HIBADH, HIC1, HIF1AN, HIGD1A, HINT1, HINT3, HK1, HLA-E, HLF,
HLX, HM13, HMGB3, HMGCL, HMGN1, HMGN3, HMGN5, HMOX1, HMOX2, HNMT, HNRNPA1L2, HNRNPF, HNRNPH2, HNRNPLL, HNRNPM, HNRNPR, HNRNPUL1, HOMER1, HOMER3, HOPX, HOTAIRM1, HOXA1, HOXC9, HPDL, HPS1,
HPSE, HRH1, HS3ST3A1, HSBP1, HSBP1L1, HSD17B11, HSDL1, HSF1, HSP90AB1, HSPA14, HSPA2, HSPB3, HSPB8, HSPE1, HSPE1-MOB4, HTATSF1, HTT, HTT-AS, HYOU1, IARS1, IBA57, ICE2, ICOSLG, ID1, ID2,
IDE, IDH2, IDS, IER5L, IFI35, IFI44, IFI44L, IFITM1, IFNAR1, IFRD1, IFT122, IFT172, IFT43, IFT46, IFT56, IFT57, IFT70A, IGHMBP2, IK, IL12A, IL18, IL1R2, IL22RA1, IL31RA, IL32,
IMPA1, IMPDH2, ING4, INGX, INO80B, INO80B-WBP1, INPP1, INPP5K, INSIG1, INTS2, INTS5, IP6K2, IPO11, IPO8, IPPK, IQCB1, IQCC, IQCE, IQCH, IQGAP3, IQUB, IRAG1-AS1, IRAK1, IRAK2, IRF1,
IRF2BP1, IRF3, IRF6, IRF7, IRF9, ISG20, ITCH, ITGA10, ITGB2, ITPR1, IVNS1ABP, JADE1, JADE2, JADE3, JAG1, JAGN1, JMJD1C, JMJD8, JMY, JPH2, JPT1, JUN, JUNB, KANSL2, KARS1,
KAT2A, KAT2B, KAT5, KBTBD4, KBTBD6, KBTBD7, KCNK5, KCNS3, KCTD10, KCTD12, KCTD17, KDELR1, KDELR2, KDELR3, KDM4D, KDM5A, KDM5B, KDM5C, KHK, KHNYN, KIAA0232, KIAA1143, KIAA1191, KIDINS220, KIF15,
KIF18A, KIF18B, KIF21A, KIF21B, KIF23, KIF3A, KIF4A, KIFAP3, KIFBP, KLC1, KLF10, KLF12, KLF15, KLHDC2, KLHDC3, KLHDC4, KLHL17, KLHL20, KLHL27, KLHL28, KLHL4, KLHL7, KLHL8, KLRC4, KMT2E-AS1,
KPNA1, KPNA6, KRABD4, KRABD5, KRCC1, KRI1, KRR1, KRT15, KRT18, KRT40, KRT6A, KRT7, KRT8, KRTAP12-2, KRTCAP2, KTI12, KXD1, L3MBTL2, L3MBTL3, LACTB2, LAMP1, LAMP2, LAMTOR3, LANCL1, LAP3,
LAS1L, LCLAT1, LDAF1, LDHA, LDLRAD3, LEMD2, LENG1, LENG9, LETM1, LGALS3, LGALS3BP, LGR4, LHFPL6, LHPP, LHX2, LIN7C, LIN9, LINC00115, LINC00473, LINC00520, LINC02381, LITATS1, LLPH, LMAN2, LMBR1L,
LMNB1, LMNB2, LMO1, LMO4, LNPK, LNX2, LOH12CR2, LONP2, LOXL1, LPP, LPXN, LRATD2, LRP11, LRPAP1, LRPPRC, LRRC14, LRRC23, LRRC27, LRRC41, LRRC46, LRRC49, LRRC57, LRRC59, LRRC8B, LRRC8C-DT,
LRRIQ1, LRRIQ3, LRRK1, LRRK2, LRRTM3, LRSAM1, LRWD1, LSM10, LSM3, LSM4, LSM6, LSM7, LSS, LTB4R2, LTBR, LUC7L, LUZP6, LYAR, LYPD3, LYPLAL1, LYSMD2, MACROD1, MADD, MAF, MAF1,
MAFB, MAFF, MAFG, MAGED1, MAGOH, MAGOHB, MAGT1, MAK, MAK16, MAMLD1, MAN1A1, MAN1A2, MANBAL, MAP1LC3B, MAP1S, MAP2K6, MAP3K11, MAP3K13, MAP3K6, MAP3K7, MAP3K8, MAP4, MAP4K3, MAP4K5, MAP9,
MAPK14, MAPKAP1, MAPKBP1, MARCHF3, MARCHF8, MARCKS, MARK3, MARS1, MARS2, MARVELD1, MAST1, MAVS, MB, MB21D2, MBIP, MBOAT1, MBOAT2, MBTD1, MBTPS1, MBTPS2, MC1R, MCFD2, MCL1, MCM2, MCM3AP-AS1,
MCM6, MCM8, MCMBP, MCOLN1, MCU, MDH1, MDN1, MDP1, ME2, MED1, MED11, MED21, MED22, MED23, MED27, MED31, MED4, MED6, MED8, MED9, MEF2A, MESD, METAP1D, METAP2, METTL14,
METTL17, METTL18, METTL22, METTL25B, METTL27, METTL2A, METTL2B, METTL6, MFAP1, MFN1, MFN2, MFSD2A, MGAT2, MGAT4B, MGP, MGST3, MIB2, MICAL3, MID2, MIEF1, MIEF2, MIEN1, MIER1, MIER3, MIGA1,
MIMS2, MINDY1, MIOS, MIPEP, MIR100HG, MIR1181, MIR1276, MIR1469, MIR1538, MIR1539, MIR22, MIR3180-4, MIR3180-5, MIR3184, MIR3188, MIR3615, MIR3649, MIR3684, MIR3928, MIR3939, MIR3978, MIR423, MIR4276, MIR4295, MIR4470,
MIR4492, MIR4500HG, MIR4674, MIR4716, MIR4757, MIR4781, MIR484, MIR564, MIR611, MIR632, MIR658, MIS18BP1, MITF, MKNK1, MKRN2, MLF1, MLF2, MLH3, MLLT3, MMAA, MMACHC, MMADHC, MMP10, MMP17, MMP28,
MMUT, MNAT1, MND1, MNS1, MOAP1, MOB1A, MOB3C, MOGS, MOK, MON1B, MORF4L2, MORN5, MOSPD3, MPDU1, MPHOSPH8, MPI, MRC2, MRFAP1L1, MRM1, MRM2, MRPL12, MRPL15, MRPL19, MRPL2, MRPL20,
MRPL21, MRPL22, MRPL32, MRPL33, MRPL37, MRPL38, MRPL39, MRPL40, MRPL44, MRPL45, MRPL45P2, MRPL47, MRPL51, MRPL52, MRPL55, MRPL9, MRPS10, MRPS11, MRPS12, MRPS14, MRPS15, MRPS16, MRPS17, MRPS18C, MRPS2,
MRPS23, MRPS25, MRPS27, MRPS28, MRPS34, MRPS7, MSH2, MSRB2, MSRB3, MSX2, MT1E, MT1L, MT2A, MTCH2, MTERF4, MTHFD1, MTHFD1L, MTHFSD, MTIF2, MTO1, MTPN, MTRF1, MTSS1, MTX3, MUL1,
MUS81, MVP, MX1, MXD3, MXD4, MXI1, MYBBP1A, MYBL2, MYC, MYCBP, MYL12A, MYO1B, MYO1E, MYO5B, MYO5C, MYSM1, MZT1, MZT2B, N4BP2L1, N4BP2L2, N4BP3, NAA16, NAA20, NAA25, NAA38,
NACC2, NAGA, NALCN, NAPB, NARS2, NASP, NAT9, NAXD, NBAS, NBEAL2, NBPF3, NBR2, NCAPH2, NCBP1, NCBP2, NCEH1, NCK1, NCKIPSD, NCOR1, NDC80, NDE1, NDFIP1, NDFIP2, NDOR1, NDST3,
NDUFA1, NDUFA10, NDUFA13, NDUFA2, NDUFA3, NDUFA5, NDUFA6, NDUFA8, NDUFAB1, NDUFAF4, NDUFB10, NDUFB4, NDUFB6, NDUFB8, NDUFS3, NDUFS4, NDUFV1, NDUFV2, NEBL, NECAB3, NECAP2, NEK5, NEK9, NEMF, NENF,
NEU1, NEURL2, NEURL3, NEXN, NF1, NFATC4, NFE2L1, NFE2L3, NFKB1, NFKB2, NFKBID, NFKBIL1, NFKBIZ, NFS1, NHEJ1, NHP2, NIPA1, NIPAL3, NIPSNAP3A, NISCH, NIT1, NKAP, NKAPP1, NKX2-5, NKX3-2,
NLRP14, NME7, NME9, NMI, NOA1, NOAZFP, NOC2L, NOC3L, NOC4L, NOL10, NOL12, NOL6, NOL9, NOM1, NOP10, NOP16, NOP53, NOP56, NOTCH2NLA, NOX5, NPHP4, NPL, NPLOC4, NPRL3, NR1H4,
NR2C2AP, NRAD1, NRBP2, NRDC, NRF1, NRG4, NRN1L, NSG2, NSL1, NSMCE3, NSMF, NSUN5, NSUN6, NT5C, NTAQ1, NTHL1, NTPCR, NTRK2, NUBP2, NUDT1, NUDT13, NUDT16, NUDT17, NUDT18, NUDT2,
NUDT22, NUDT3, NUDT5, NUFIP1, NUP133, NUP43, NUP50, NUP58, NUP62CL, NUP85, NUP93, NUSAP1, NUTF2, NVL, NXT1, OAS3, OBI1, OCIAD1, OCRL, ODF2, ODF2L, OGDHL, OGFOD1, OLAH, OPA1,
OPHN1, ORC2, ORC3, ORC5, ORMDL3, OS9, OSBP, OSBPL5, OSBPL8, OSGEP, OST4, OSTC, OSTF1, OVCA2, OVOL2, OXNAD1, OXR1, OXSR1, OXTR, P2RY1, P4HTM, PA2G4, PABIR2, PABIR3, PABPC4,
PACC1, PAF1, PAFAH1B3, PAICS, PAK1IP1, PAM, PAPOLG, PARL, PARP14, PARP16, PARP9, PAXBP1, PBXIP1, PCBD2, PCDHB12, PCDHGA12, PCDHGC3, PCED1A, PCGF1, PCGF5, PCK1, PCM1, PCMT1, PCNA, PCNX2,
PCYOX1, PCYOX1L, PDCD10, PDCD11, PDCD1LG2, PDCD2L, PDCD4, PDCL, PDE7B, PDF, PDHA1, PDHB, PDIA5, PDIA6, PDS5B, PDSS2, PDXDC2P, PDZD11, PEG10, PELO, PERP, PEX11A, PEX11B, PEX11G, PEX14,
PFDN5, PFN4, PGBD1, PGBD4, PGS1, PHACTR4, PHAX, PHC3, PHETA1, PHF20, PHF21A, PHF6, PHRF1, PI4K2B, PI4KA, PI4KB, PIAS3, PIERCE2, PIGC, PIGF, PIGG, PIGH, PIGK, PIGM, PIGT,
PIGX, PIGY, PIGZ, PIH1D1, PIH1D2, PIK3IP1, PILRB, PIM2, PIM3, PIN1, PIP4K2A, PITRM1, PKMYT1, PKN2, PKN3, PLA2G4C, PLAC1, PLAT, PLBD2, PLEKHA5, PLEKHA8, PLEKHG4, PLK2, PLLP, PLPP3,
PLRG1, PLS1, PLSCR1, PLSCR3, PLSCR4, PLXDC2, PLXNB2, PMEL, PMFBP1, PML, PMM2, PMPCA, PMS2, PMS2P3, PMVK, PNLIPRP3, PNPLA2, PNRC2, POC1A, POFUT1, POLD3, POLDIP2, POLDIP3, POLE3, POLG,
POLG2, POLL, POLR1F, POLR2C, POLR2D, POLR2G, POLR2J3, POLR2K, POLR3GL, POLR3K, POLRMT, POM121, POM121C, POMT2, POP4, POP5, POP7, POR, POT1, PPA2, PPCDC, PPCS, PPFIA1, PPFIA2, PPHLN1,
PPIB, PPIE, PPIL4, PPM1F, PPM1K, PPP1R12B, PPP1R2, PPP1R3D, PPP1R3E, PPP1R42, PPP1R8, PPP2CB, PPP2R1A, PPP2R3A, PPP2R3C, PPP2R5B, PPP3CC, PPP6C, PRDM1, PRDX3, PRECSIT, PRIMPOL, PRKAG1, PRKAR1B, PRKCI,
PRKCSH, PRKN, PRKRIP1, PRMT6, PRMT7, PRMT9, PROCR, PRORP, PROSER1, PRPF19, PRPF3, PRPF38A, PRPF4, PRPS1, PRPSAP1, PRR14L, PRR15, PSEN2, PSENEN, PSMA4, PSMA6, PSMA7, PSMB2, PSMB7, PSMC2,
PSMD10, PSMD12, PSMD4, PSMD6, PSMD7, PSME1, PSME2, PSME3, PSMG3, PSMG3-AS1, PSTPIP2, PTAFR, PTBP1, PTCD1, PTDSS2, PTER, PTGES, PTGS2, PTK6, PTPN11, PTPN13, PTPN22, PTPN3, PTRH2, PTTG1,
PTX3, PURA, PUS3, PUS7, PWP1, PWP2, PXK, PXMP4, PXT1, PYCR2, PYGL, PYROXD2, QARS, QRSL1, QTRT1, R3HCC1, R3HDM4, RAB14, RAB21, RAB23, RAB24, RAB27A, RAB27B, RAB39A, RAB3D,
RAB3GAP1, RAB3IL1, RAB43, RAB4B, RAB4B-EGLN2, RAB7A, RAB8A, RAB9A, RABGEF1, RABGGTA, RAC2, RACGAP1, RAD17, RAD21L1, RAD51B, RAD51C, RAET1E, RAF1, RAI1, RAI14, RALA, RALB, RALGAPA1, RALY, RANBP2,
RANBP6, RANGAP1, RAPGEF3, RARS1, RARS2, RASA3, RASL11B, RASSF5, RASSF9, RB1CC1, RBAK, RBBP6, RBBP7, RBL1, RBL2, RBM12, RBM14, RBM14-RBM4, RBM18, RBM19, RBM22, RBM33, RBM4, RBM41, RBM48,
RBM5, RBMS2, RBPJ, RC3H2, RCC1L, RCE1, RCL1, RDH11, RDH5, RDX, REEP4, RELT, RERG, RETREG2, RETSAT, REV3L, RFC1, RFC2, RFC3, RFC5, RFX5, RFXANK, RHBDD1, RHBDD2, RHBDD3,
RHEB, RHEBL1, RHOBTB3, RHOT2, RHOV, RIBC2, RIF1, RIGI, RILP, RILPL2, RINT1, RIOK1, RIOX2, RLF, RMDN1, RMDN3, RNASEH1-DT, RNASEH2A, RNASEK, RND3, RNF10, RNF11, RNF111, RNF113A, RNF121,
RNF122, RNF123, RNF13, RNF130, RNF141, RNF144B, RNF145, RNF146, RNF167, RNF168, RNF170, RNF185, RNF20, RNF207, RNF213, RNF216, RNF25, RNF4, RNF8, RNFT2, RNMT, RNPC3, RNPEP, RNU11, RO60,
ROMO1, RP2, RP9, RPA2, RPF2, RPH3AL, RPL10A, RPL12, RPL13, RPL13A, RPL13AP5, RPL17, RPL19, RPL22, RPL23A, RPL23AP53, RPL23AP7, RPL24, RPL26, RPL31, RPL35A, RPL36AL, RPL37, RPL39, RPL7A,
RPL7L1, RPL9, RPLP0, RPLP1, RPN1, RPP14, RPP30, RPP40, RPS10, RPS10-NUDT3, RPS15, RPS15A, RPS16, RPS2, RPS20, RPS21, RPS26, RPS27, RPS28, RPS6KB2, RPS7, RPS9, RPUSD2, RPUSD3, RRAGA,
RRAGB, RRM1, RRP15, RRP7A, RRS1, RSAD1, RSAD2, RSBN1, RSL1D1, RSL24D1, RSPH3, RSRC2, RTKN2, RTL8A, RTN4, RUFY2, RUFY4, RUNDC1, RWDD1, RWDD3, S100A10, S100A2, S100A8, S100A9, S100PBP,
S1PR1, S1PR2, SAAL1, SAC3D1, SACK1D, SACK1G, SAFB2, SAMD12, SAMD9, SAMM50, SANBR, SAP30BP, SAR1B, SARNP, SAT2, SBDS, SBDSP1, SBNO2, SBSN, SC5D, SCAF4, SCAMP3, SCAND2P, SCAND3, SCAP,
SCARA5, SCD5, SCEL, SCFD1, SCGB1D2, SCLY, SCML2, SCN3B, SCNM1, SCO1, SCP2, SCRN2, SCRN3, SDC2, SDCBP, SDCBP2, SDF2, SDF2L1, SDF4, SDHAF1, SDHAF2, SDHB, SDR16C5, SDR42E1, SEC13,
SEC14L2, SEC22B, SEC23IP, SEC62, SEH1L, SELENOK, SELENOS, SELENOT, SEM1, SEMA3A, SEMA3C, SEMA6A, SEMA6C, SENP5, SEPTIN10, SEPTIN8, SERGEF, SERINC1, SERPINB2, SERPINB3, SERPINB8, SERTAD1, SERTAD2, SESN2, SESTD1,
SETD7, SF3A3, SF3B1, SFN, SFTA1P, SGF29, SGO2, SGPL1, SGSM3, SH2D2A, SH3KBP1, SH3TC1, SHBG, SHLD2, SHMT1, SHPK, SHROOM3, SIKE1, SIN3A, SIN3B, SIRT1, SIRT2, SIRT4, SIRT5, SIRT6,
SKA1, SKA2, SKAP2, SKP1, SLC11A2, SLC12A6, SLC13A2, SLC15A4, SLC16A9, SLC19A1, SLC1A4, SLC20A1, SLC22A5, SLC25A13, SLC25A16, SLC25A20, SLC25A29, SLC25A30, SLC25A32, SLC25A39, SLC25A5-AS1, SLC25A51, SLC25A6, SLC26A2, SLC26A6,
SLC27A3, SLC29A3, SLC2A12, SLC2A13, SLC30A6, SLC30A9, SLC35B3, SLC35E2B, SLC35F2, SLC35F5, SLC35G1, SLC37A2, SLC38A10, SLC38A7, SLC39A11, SLC39A9, SLC43A2, SLC60A2, SLC66A1, SLC75A1, SLC7A5P1, SLC7A5P2, SLC7A6OS, SLC9A9, SLC9B1,
SLC9D1, SLF1, SLF2, SLFN12, SLFN13, SMAD4, SMAD5, SMAP1, SMAP2, SMARCA2, SMARCC2, SMARCD1, SMARCD2, SMC5, SMCHD1, SMG8, SMG9, SMIM11, SMNDC1, SMOC1, SMU1, SMYD4, SNAP23, SNAPC1, SNAPC2,
SNAPIN, SNF8, SNHG11, SNIP1, SNORA11C, SNORA14A, SNORD101, SNORD111B, SNORD27, SNORD32A, SNORD49A, SNORD50A, SNORD55, SNORD70, SNRNP27, SNRNP35, SNRNP40, SNRNP48, SNRPB2, SNRPD2, SNRPD3, SNTB2, SNX1, SNX10, SNX13,
SNX17, SNX2, SNX29, SNX3, SNX4, SNX7, SOCS2, SOCS3, SOS1, SOX4, SP140L, SP8, SPA17, SPAG5-AS1, SPAG8, SPATA4, SPATA7, SPATS2, SPCS3, SPECC1, SPECC1L, SPEF1, SPESP1, SPHK1, SPHK2,
SPIN1, SPINT2, SPMIP8, SPPL2B, SPRR1B, SPSB1, SPSB2, SQLE, SRBD1, SRF, SRM, SRP19, SRP72, SRPRA, SRPX2, SRRM1, SRRM2, SRRM3, SRRT, SRSF10, SRSF5, SRSF6, SRSF8, SRSF9, SSBP2,
SSBP4, SSR1, SSR2, SSU72, ST14, ST3GAL3, ST6GAL1, ST6GALNAC2, ST6GALNAC6, STAMBP, STARD13, STARD7, STAT2, STK11IP, STK17B, STK36, STK39, STMN1, STOML1, STRADB, STRAP, STRIP2, STX12, STX16, STX16-NPEPL1,
STXBP1, STXBP4, STYK1, SUB1, SUCLG1, SUCLG2, SUGT1P3, SULF2, SULT1A1, SULT1A2, SUMF2, SUMO2, SUN1, SUPT4H1, SUPT5H, SUPT7L, SURF4, SWI5, SWT1, SYDE2, SYMPK, SYNE2, SYNGR2, SYS1, SYTL1,
TAB1, TACO1, TADA1, TAF11, TAF1C, TAF5, TAF9B, TAFA2, TARDBP, TATDN2, TAX1BP3, TBC1D13, TBC1D15, TBC1D17, TBC1D19, TBC1D2, TBC1D5, TBCA, TBCB, TBCCD1, TBCD, TBCE, TBCEL, TBK1, TBL3,
TCEA1, TCEAL8, TCEANC, TCF3, TCF7L2, TCN2, TCP11L1, TCTA, TCTN3, TDG, TDP1, TDRD5, TEC, TEFM, TENT2, TENT4B, TENT5C, TERF2, TESMIN, TEX22, TFAM, TFB1M, TFCP2L1, TFG, TFRC,
TGDS, TGFA, THADA, THAP1, THAP12, THAP5, THAP7, THAP7-AS1, THAP9, THOC2, THOC5, THRB, THSD1P1, THUMPD1, TICAM1, TIFA, TIGD4, TIMM10B, TIMM44, TIMMDC1, TIMP1, TIPIN, TJAP1, TJP2, TLCD3A,
TLE3, TLR10, TLR3, TLR4, TLR5, TM2D1, TM4SF1, TM7SF2, TM7SF3, TM9SF2, TM9SF4, TMBIM4, TMC4, TMC7, TMED3, TMED7, TMED7-TICAM2, TMED9, TMEM101, TMEM102, TMEM106C, TMEM107, TMEM117, TMEM120A, TMEM126A,
TMEM132A, TMEM135, TMEM141, TMEM14C, TMEM156, TMEM161A, TMEM167A, TMEM170A, TMEM171, TMEM175, TMEM177, TMEM179B, TMEM183A, TMEM184B, TMEM184C, TMEM185B, TMEM186, TMEM201, TMEM203, TMEM208, TMEM209, TMEM214, TMEM222, TMEM223, TMEM231,
TMEM39B, TMEM41A, TMEM41B, TMEM42, TMEM47, TMEM53, TMEM59, TMEM63C, TMEM67, TMEM70, TMEM71, TMEM94, TMOD3, TMPO, TMT1B, TMX1, TMX2, TMX2-CTNND1, TNC, TNFAIP6, TNFAIP8, TNFRSF10A, TNFRSF1A, TNFRSF21, TNFSF13,
TNFSF15, TNFSF18, TNIP2, TNKS2, TNPO1, TOM1L1, TOMM22, TONSL, TOR1AIP2, TOR1B, TOR3A, TP53TG1, TPD52L1, TPGS2, TPK1, TPP1, TPRKB, TPX2, TRA2A, TRAF3, TRAF4, TRAF5, TRAM1, TRAPPC1, TRAPPC11,
TRAPPC12, TRAPPC2L, TRAPPC6B, TRIM15, TRIM21, TRIM4, TRIM68, TRIO, TRIOBP, TRMT1, TRMT10C, TRMT112, TRMT13, TRMT1L, TRMT6, TRMT61A, TRMT9B, TRPM7, TRPT1, TRPV6, TRRAP, TRUB2, TSC1, TSC22D3, TSC22D4,
TSEN15, TSEN34, TSFM, TSHZ2, TSKU, TSLIG3A, TSN, TSNAX, TSNAX-DISC1, TSPAN17, TSPAN19, TSPAN6, TSTD1, TTC1, TTC14, TTC17, TTC21B, TTC28-AS1, TTC31, TTC33, TTC38, TTC39B, TTC8, TTF1, TTLL4,
TUBAL3, TUBD1, TUBE1, TUBGCP3, TUBGCP5, TUFM, TUSC1, TUSC2, TUT1, TUT7, TVP23B, TWF1, TWIST2, TXNDC9, TXNL1, TXNRD2, TYW2, U2AF1, UBA2, UBA52, UBA6-DT, UBALD1, UBASH3B, UBE2D2, UBE2D4,
UBE2F, UBE2F-SCLY, UBE2G1, UBE2G2, UBE2H, UBE2I, UBE2J2, UBE2K, UBE2L6, UBE2Q2, UBE2V1, UBE2V2, UBE2W, UBE3D, UBE4A, UBFD1, UBOX5, UBQLN1, UBQLN2, UBR1, UBR2, UBXN2A, UBXN4, UBXN7, UFL1,
UFSP2, UGCG, UGDH, UGGT1, UGP2, UGT8, UHRF2, UIMC1, ULK3, UNC45A, UNC5B, UPF1, UPF3B, UPRT, UQCC1, UQCR11, UQCRB, UQCRC1, UQCRFS1, UQCRH, URGCP-MRPS24, UROD, UROS, USP13, USP14,
USP30, USP35, USP39, USP4, USP45, USP46, USP8, UTP14A, UTP15, UTP4, UXS1, VAMP8, VASH1, VASH2, VASP, VBP1, VCF1, VCPKMT, VDR, VGF, VKORC1L1, VMA12, VMP1, VNN1, VPS13B,
VPS18, VPS25, VPS28, VPS33A, VPS35, VPS37B, VPS37C, VPS41, VPS4A, VPS8, VRK1, VRK2, VSIG10, VTCN1, VTI1A, VTRNA1-1, VTRNA1-2, VTRNA1-3, VWA3B, VWA5A, WARS2, WASF1, WASHC2A, WASHC3, WDFY1,
WDFY2, WDPCP, WDR13, WDR17, WDR18, WDR31, WDR41, WDR44, WDR48, WDR5, WDR73, WDR75, WDR76, WDR81, WDR83, WDR90, WDTC1, WFDC21P, WFDC3, WNT5A, WNT7B, WRAP73, WRNIP1, WTAP, WWOX,
WWP2, WWTR1, WWTR1-AS1, XIST, XKR8, XRCC2, XRCC4, XRCC5, XRN2, XRRA1, XTBD1, XYLB, XYLT2, YIPF2, YIPF4, YIPF5, YJU2, YME1L1, YPEL1, YTHDC1, YTHDC2, YY1, ZBED8L, ZBTB14, ZBTB16,
ZBTB17, ZBTB26, ZBTB40, ZBTB43, ZBTB6, ZC3H12A, ZC3H13, ZC3H14, ZC3H3, ZC3HAV1L, ZC3HC1, ZCCHC8, ZCCHC9, ZCRB1, ZDHHC13, ZDHHC21, ZDHHC24, ZDHHC4, ZDHHC7, ZEB1-AS1, ZFAND1, ZFAND4, ZFPL1, ZFR, ZFYVE27,
ZKSCAN1, ZKSCAN3, ZMYM3, ZMYND19, ZMYND8, ZNF101, ZNF107, ZNF133, ZNF136, ZNF143, ZNF148, ZNF160, ZNF165, ZNF169, ZNF18, ZNF184, ZNF197, ZNF204P, ZNF207, ZNF211, ZNF217, ZNF224, ZNF229, ZNF233, ZNF234,
ZNF235, ZNF239, ZNF266, ZNF267, ZNF271P, ZNF275, ZNF277, ZNF280C, ZNF282, ZNF283, ZNF285, ZNF286A, ZNF317, ZNF32, ZNF322, ZNF324B, ZNF326, ZNF331, ZNF333, ZNF335, ZNF341, ZNF345, ZNF346, ZNF350, ZNF37BP,
ZNF397, ZNF410, ZNF416, ZNF419, ZNF420, ZNF425, ZNF426, ZNF44, ZNF443, ZNF445, ZNF449, ZNF451, ZNF461, ZNF468, ZNF474, ZNF485, ZNF490, ZNF493, ZNF502, ZNF510, ZNF525, ZNF527, ZNF549, ZNF551, ZNF552,
ZNF559-ZNF177, ZNF565, ZNF568, ZNF569, ZNF571, ZNF575, ZNF587, ZNF593, ZNF599, ZNF600, ZNF607, ZNF619, ZNF622, ZNF638, ZNF649, ZNF652, ZNF655, ZNF670, ZNF670-ZNF695, ZNF675, ZNF689, ZNF695, ZNF707, ZNF718, ZNF724,
ZNF74, ZNF761, ZNF765, ZNF766, ZNF771, ZNF772, ZNF774, ZNF776, ZNF778, ZNF780B, ZNF785, ZNF790, ZNF799, ZNF8, ZNF805, ZNF821, ZNF829, ZNF83, ZNF841, ZNF846, ZNF85, ZNF860, ZNF879, ZNF880, ZNF91,
ZNG1C, ZNG1E, ZNHIT3, ZNHIT6, ZNRF2, ZPR1, ZRANB3, ZRSR2, ZSCAN12, ZSCAN21, ZSCAN26, ZSCAN30, ZSCAN32, ZSCAN9, ZSWIM3
